Set: endoplasmic reticulum
Species: Homo sapiens
Database: Harmonizome dataset COMPARTMENTS Curated Protein Localization Evidence Scores
Description: The irregular network of unit membranes, visible only by electron microscopy, that occurs in the cytoplasm of many eukaryotic cells. The membranes form a complex meshwork of tubular channels, which are often expanded into slitlike cavities called cisternae. The ER takes two forms, rough (or granular), with ribosomes adhering to the outer surface, and smooth (with no ribosomes attached). (Gene Ontology, GO_0005783)
Set type: cellular component
Association: protein-cellular component associations by integrating evidence from manual literature curation
Measurement: association by literature curation

Genes (1418):
SPPL3, ITGA8, ART1, VMP1, ERGIC2, C19orf12, HLA-DQB1, HLA-DQB3, MPDU1, LPCAT4, LPCAT2, LPCAT1, EBP, SEC61A1, NPC1, RAB3GAP1, SRD5A3, TAP1, TAP2, SELENOF, SLC18A1, SLC17A3, STS, CCDC78, PCSK9,
PCSK6, ATP7A, ZW10, AHRR, BCL2, LINC01547, NAT8, ALG3, RTN1, KLHL14, SLN, PLOD3, H6PD, POMT1, ALDH3A2, CALR, AGMO, CYP2D6, SPAST, OCA2, ERO1A, ATP10A, ATP10B, ATP10D, USP19,
UBAC2, TMTC2, VWF, FCRLB, SMIM14, HACE1, PPIB, ATF6B, EPHA5, CYP3A5, RCE1, ABCB6, ABCB9, LRP6, STIM1, STIM2, ANTXR2, CAMLG, PLEKHF2, HLA-DQA1, SAMD8, PSMG1, FDFT1, DDRGK1, CEMIP,
AADAC, KDSR, FOS, CREB3L2, SERPINA2, FOXRED2, ANP32A, RASGRP1, ENTPD2, VHL, UBE2G2, SGPL1, RNASET2, NUS1, PSKH1, SSR1, SSR2, SSR3, SSR4, HM13, DPM3, DPM2, DPM1, CKAP4, OS9,
TMED7, TMED5, TMED3, TMED2, TMED1, TMED9, RINT1, ERO1B, CALHM1, HPN, ACO1, TMEM67, DNAJC10, CYP1A1, CYP1A2, CYP2A6, NOX5, HSPA1B, HSPA1A, PTGIS, HSPA13, ESYT1, ESYT2, ESYT3, CYP2C18,
BSCL2, SYNE1, SYNE2, TESPA1, CERKL, STT3B, STT3A, LRPAP1, MR1, CYP2R1, CYP8B1, PUM3, MPIG6B, CALCRL, ANKLE2, RSAD2, SULF2, SULF1, ICMT, MOGS, CRABP2, PYCARD, UNC93B1, CAV3, SIGMAR1,
GBA2, CYP46A1, MIA3, UGT3A1, CIDEC, HMOX1, HMOX2, PRSS50, VAPB, VAPA, CANX, CYP2B6, AMFR, PTGDS, TBC1D20, SLC27A5, SLC27A4, SLC27A2, ALOX5AP, GPER1, PCYT1B, ERP29, SIL1, PLOD2, PLOD1,
USP17L2, DCSTAMP, RHBDF1, ATL3, ATL2, ATL1, VCAM1, CYP2C19, TMX1, MLC1, CYP2J2, UBIAD1, APOL2, TRPM8, TRPM4, BNIP3L, TICAM2, REEP1, REEP4, MAPK8IP1, SEC31A, DLG1, SQLE, SPTLC2, SPTLC3,
SPTLC1, CYP7B1, PTPN2, GPAT4, AGPAT3, GPAT3, CYP3A43, INPP5K, FAF2, BCAP31, ALG10, ALG12, HYOU1, ERAP1, CLN5, CLN3, CLN8, PXDN, TMEM8B, CREB3, PSEN1, POFUT1, SNX10, P3H2, MSRB3,
CLEC2D, DBI, ORMDL2, ORMDL3, ORMDL1, PIEZO1, RCN2, RCN1, RASGRF2, GRM6, DHRS9, HRC, TOR2A, CYP4B1, SET, TMED10, MAP3K5, TP53, CTDNEP1, TOMM20, ECPAS, VKORC1L1, EMC9, EMC8, EMC3,
EMC2, EMC1, EMC7, EMC6, EMC4, UGGT1, P4HB, SPTSSA, SPTSSB, CLN6, NBEAL2, NCK1, DERL1, DERL2, DERL3, SURF4, CYP7A1, MAP2K2, SCAP, PSMF1, SPPL2A, SPPL2C, SPPL2B, ATP2A1, ATP2A2,
ATP2A3, ATP1A3, HLA-DPA1, VCP, RNF139, PTGS2, PTGS1, CYP26A1, HSP90B1, ZFYVE27, SLC37A4, HLA-DRB4, YIF1A, GET3, GPAA1, RNF5, EPM2A, S100A7, S100A1, PMEL, INSIG1, ATP8B1, STC2, DDOST, MX1,
ERLIN1, ERLIN2, DNAJB11, G6PC1, ERP44, SREBF2, SREBF1, SLC28A3, PARP16, KCNIP3, MOGAT2, CD74, PIGP, TOR1A, TOR1B, B3GALNT2, ATF6, B3GALT5, MIA2, HERPUD1, FGFR4, FGFR3, SLC26A11, SDCBP, SLC39A7,
TRAM1, VRK2, SEC13, PSENEN, PGAP3, ASPH, MAN1B1, SEC61B, HLA-DPB1, EIF5A, APEX1, HSD3B7, HSD3B1, HSD3B2, KTN1, PEX16, RNF43, MTTP, HADHB, LRRC59, MARCHF5, MARCHF6, MARCHF2, CLSTN2, TMEM100,
EDEM2, ATG14, COLGALT1, SQSTM1, SGPP2, ATP8A1, CYP4A11, TREX1, P4HA2, P4HA1, TPD52, ERN1, EMC10, CASP4, HYAL2, DEGS1, RTN4, RTN2, RTN3, BACE1, BACE2, TMT1A, WFS1, DGAT2L6, RAB18,
RAB10, RAB14, LMAN2L, SLC35G1, MYRF, ATG9A, UGT1A6, UGT1A1, PDIA6, PDIA5, PDIA4, PDIA3, TRIM13, DPAGT1, TXNDC5, HMGCR, CYP2E1, SLC16A11, SPINK5, CYP2A13, MTDH, LRRTM1, STING1, LMAN1, ATP11C,
ATP11B, ATP11A, ZFYVE1, CCDC88A, HTT, BNIP1, EGFR, NECAB3, SARAF, KDELR2, KDELR3, NR3C2, P3H1, CYB5R4, CYB5R3, STAU2, SERPINH1, HMGCLL1, FLT3, CISD2, SRI, EIF2AK3, PIGA, PIGB, PIGC,
PIGG, PIGH, PIGK, PIGS, PIGT, PIGU, PIGV, PIGY, PIGZ, AKAP6, LTC4S, SELENOS, PITPNM1, SLC35D1, IL15RA, OAS2, TMEM97, PEX3, GGT2P, IFIT2, PANX1, DHCR24, PRKN, PDE9A, AGA,
CLDN8, MAL, VMA21, KCNG3, CLGN, MMGT1, CERT1, DOLK, PTP4A1, TOR3A, CYP3A7, CYP3A4, SGK1, VASH1, NT5C3A, UGT2B28, HLA-DRA, PRKCD, NHLRC1, BRSK2, TLR3, UBXN8, SYVN1, POGLUT1, FKRP,
SLC9A6, SEMA3B, PLPP7, MYOC, CLSTN3, DHCR7, CYB5A, RNF103, POR, SRPRA, ITPR2, ITPR3, ITPR1, CDC50A, ERLEC1, LSG1, SOAT2, PROM1, TOR1AIP2, RNF185, SDR16C5, GPSM1, MLANA, INSIG2, SRP72,
SERPINA1, CYP39A1, HSPA5, RPN1, CYP4F2, IFNGR2, TAPBP, ACSL3, ACSL4, ACSL5, TMPRSS3, ANO5, ANO7, CYP2C9, CYP2C8, NOMO2, FMO2, FMO3, FMO1, FMO4, FMO5, STX17, ELOVL6, ELOVL7, ELOVL4,
ELOVL5, ELOVL2, ELOVL3, ELOVL1, TECR, UFL1, RIC3, PLN, HTRA2, SPCS1, ACER3, SEC63, CYP21A2, POMGNT2, CLDN14, GPX7, YIPF5, PI4KB, APH1A, LNPK, SELENOT, SELENOK, UFSP2, SLC36A1, CRTAP,
CPEB4, MAGT1, UPK1A, HLA-DQB2, MYDGF, LPCAT3, SRD5A2, SRD5A1, GJC1, COL14A1, SMPD4, FKBP14, FKBP1A, WNT3, WNT1, WNT6, WNT4, ADAM10, USE1, CASQ1, CASQ2, ABI1, PLA2G2A, HLA-B, HLA-A,
HLA-G, HLA-F, ARB2A, ALG8, ALG2, ALG1, ALG6, ALG5, NOTCH4, NOTCH1, NOTCH2, NOTCH3, GPC2, ALDH3A1, CALU, LRAT, COL27A1, HSD11B1, CDIPT, CTSA, CTSZ, EMD, PDGFC, RHBDD1, PROS1,
CNBP, PLD1, PLD2, COL9A2, COL9A3, COL9A1, TH, EXT2, EXT1, EBPL, HLA-DQA2, NTF4, DNASE1L1, INF2, PTDSS1, PTDSS2, COL1A2, COL6A1, COL6A2, LRRK2, DSE, CYP26B1, COL17A1, CHERP, CHI3L1,
ZDHHC22, WNT7A, WNT7B, PREB, TMBIM6, ENTPD5, HSD17B2, HSD17B3, HSD17B7, MRAP, APOC1, PCMT1, TMEM50B, TMEM50A, SC5D, SCD, PCYT2, IER3IP1, PGS1, PDE2A, HHATL, COL21A1, MAMDC2, FATE1, IRAG2,
UBQLN1, UBQLN4, SV2A, HSD17B12, PRKCSH, DHDDS, TM7SF2, CERS6, CERS4, CERS5, CERS2, CERS3, CERS1, EXTL2, EXTL3, MAN1A1, COL18A1, B2M, F10, CNPY3, PKD2, FNDC4, FNDC5, APOD, APOB,
MBOAT2, MBOAT7, MBOAT4, COL28A1, CCDC3, NDFIP2, CAV1, PITPNB, SVIP, ZP3, ZP2, CPQ, PLA2G4C, PLA2G4A, COL11A1, COL11A2, GOLT1B, CYP19A1, ALG9, SEC22C, SEC22A, PRNP, MGST2, MGST3, MGST1,
LSS, ANKRD13C, AGR2, NTSR1, TYRO3, SEC11A, SEC11C, PCYT1A, HLA-C, HLA-E, FADS1, FADS2, JPH2, JPH3, JPH1, JPH4, FITM2, RHBDF2, COL22A1, NOS1, COL5A2, COL5A3, COL5A1, CYP2W1, TAFA1,
SLC51A, REEP2, ARL6IP5, PDGFA, PDGFB, PDGFD, DGAT1, DGAT2, SAR1B, RRAS2, PTPN1, AGPAT5, AGPAT4, AGPAT2, AGPAT1, DNAJB9, TBXAS1, COL12A1, ANXA7, MEST, FAF1, THY1, ALG13, ALG14, DTNBP1,
WNT5B, WNT5A, SGMS1, PSEN2, KIF1C, POGLUT2, APOA1, VPREB3, RDH10, SUCO, G6PC3, G6PC2, DHRS1, VKORC1, COL25A1, CYP17A1, SRPRB, ERAP2, TXNDC16, COL2A1, ANK3, ARSH, ARSK, NDUFB8, RYR2,
UGGT2, TENM2, TENM1, SUMF2, SUMF1, TMC6, TMC8, LPGAT1, SLC39A14, TAS2R16, HLA-DRB3, HLA-DRB1, HLA-DRB5, GNAZ, COL15A1, TUSC3, SEC24D, SEC24A, SEC24C, SEC24B, STX8, RTN4R, F2, F9, PLP2,
TRDN, SRP68, MINPP1, GANAB, YKT6, RDH14, RDH11, MBTPS1, F7, INS, CYP1B1, ARSG, ARSI, CA4, CYP4F12, CYP4F11, AVPR2, NRROS, COL26A1, ARSD, ARSL, ARSF, ARSA, ARSB, CEPT1,
ARSJ, SCN5A, VAMP7, DNAJC1, SELENOI, PGAP1, PGAP2, MLEC, SLC30A1, CLCC1, PML, STAU1, MPPE1, COL8A2, COL8A1, CYP2U1, FKTN, COL16A1, APOA4, APOA2, GHRL, AIFM3, OSBPL3, OSBPL6, OSBPL7,
GJB1, MARCHF1, EDEM3, EDEM1, GSTM2, COLGALT2, TPST2, PKMYT1, PDZD2, SGPP1, PACS2, DOLPP1, DEGS2, ZDHHC1, ZDHHC2, ZDHHC6, ZDHHC9, KPNB1, WNT3A, SEC23A, SLMAP, EHD4, UGT1A8, UGT1A9, UGT1A4,
UGT1A7, UGT1A3, ADIPOQ, PLIN2, PTGES, LCLAT1, PEMT, GIP, GPR162, SERP1, YTHDC2, RAP1GDS1, CD4, COL20A1, RYR1, RYR3, SACM1L, SLC33A1, COL7A1, COL4A6, COL4A5, COL4A4, COL4A3, COL4A2, COL4A1,
GGCX, GJA1, PLAUR, PIGF, PIGL, PIGM, PIGN, PIGO, PIGQ, PIGW, PIGX, COL19A1, DNAJC3, BAX, SRP9P1, NCSTN, CES1, CES2, CYP26C1, CPED1, ZDHHC14, ZDHHC11, ZDHHC13, ZDHHC12, ZDHHC19,
COL10A1, TMEM98, DMPK, CYP2F1, COL11A2P1, COL1A1, NSDHL, GAS6, COL6A3, LRIT1, PRKCA, PRKCE, RPL10, TLR7, TLR8, TLR9, UBXN4, UBXN7, UBXN1, COL23A1, SLC9A1, MSMO1, TMEM38A, TMEM38B, TLCD3B,
IRAG1, CDS1, CRIPAK, SORL1, RRBP1, TSPO2, DISP3, PPM1L, PLD4, CYP2S1, CD320, SRP9, PTN, PGRMC1, MGLL, PNPLA3, PNPLA2, PNPLA8, PHTF2, DAD1, TMEM117, SOAT1, KIFAP3, COL13A1, OSTC,
MRAP2, THBS4, THBS1, RANGRF, BDKRB1, RDH5, RPN2, CYP4F8, CYP4F3, GCG, PROZ, PROC, CYP51A1, UGT1A10, ACSL1, ACSL6, COL3A1, RGMA, LPIN2, LPIN3, LPIN1, CNIH4, STX18, IKBIP, SEMA4F,
SPCS2, SPCS3, ACER1, SEC62, COL24A1, STUB1, CAPN2, FKBP2, FKBP9, GPX8, OPRM1, YIPF4, YIPF6, SEZ6L, ERGIC3, ERGIC1, TRAPPC6A, TRAPPC6B, SEC61A2, NPC2, SYT6, UBE2J1, FKBP10, FKBP11, FKBP1B,
RNF170, SYNCRIP, POMT2, NPLOC4, USP17L3, PLCD4, HSD11B2, MESD, WASHC5, SCD5, TPTE2, CYP4X1, PLD3, ACSBG1, TAPBPL, LRP5, CALR3, TRAPPC9, TRAPPC1, TRAPPC3, TRAPPC2, TRAPPC5, TRAPPC4, ILDR2, DIPK1C,
DIPK1B, KLK6, RNF122, UBE2J2, DST, AUP1, SERP2, DRD1, TTC9B, SEL1L, FIBIN, HSD17B6, NPHS2, TMED6, TMED4, CYP4F22, SERINC5, SERINC1, SDF2L1, TMEM208, UGT2B17, UGT2B10, UGT2B11, CAMK2D, CAMK2G,
CAMK2B, JSRP1, UGT2B15, DNAJC14, NUP210, NOX4, SCFD1, EVA1A, POM121, SYNE3, HCRT, ZFAND2B, GHDC, BFAR, CNPY2, CH25H, DNAJB14, HHAT, ABCG1, KCNK2, TMEM132A, GLYATL2, TMEM109, TMCC1, PEDS1-UBE2V1,
EIF5A2, MTOR, SULT2B1, LMF2, CSPG5, SEC22B, DHRS7B, PIP4K2B, USO1, ERP27, FADS3, PAPPA, PIK3C2B, USP17L1, USP17L7, USP17L5, USP17L4, USP17L8, FITM1, CERCAM, TRAPPC2L, CYP4Z1, MOXD1, SEZ6L2, TMX4,
TMX3, VAC14, XYLT2, XYLT1, PRXL2B, REEP3, SEC31B, TRAM1L1, CIB1, PTPN5, A1CF, DLG4, AHSA1, GRIP1, ALG11, SHISA3, UCHL1, GET1, EI24, CRELD2, POGLUT3, POFUT2, HAX1, RDH16, SEC16A,
SEC16B, RCN3, TXNDC11, TXNDC12, ANK1, HACD3, HACD2, HACD4, CARD19, CYP4A22, P4HTM, NCK2, NCEH1, ATP1A1, DIO1, MMP23B, TMEM129, SLC35B1, JKAMP, ATP8B3, BCHE, MOGAT3, MOGAT1, RAB2A, RAB2B,
ERMARD, RAB21, SHISA5, SHISA2, TMEM214, BET1, B3GLCT, GUCY2C, GSG1, PDE3B, SLC39A1, KCNRG, GIMAP8, GIMAP1, FBXO2, RPE65, GRIA2, GRIA1, KSR1, TCL1A, EPHX1, ARHGAP32, PJA2, SCAPER, OSBPL5,
ERMP1, TMEM174, P4HA3, DDN, ERN2, RAB1A, SEC23B, UGT1A5, PDIA2, C3orf52, PLIN1, ERG28, CLU, LMAN2, RAB9A, SLC26A6, POM121C, LRRC8D, BNIP3, ADAMTS9, FGD5, KDELR1, AGTRAP, NFE2L1, FA2H,
UPK3A, RNF13, RETSAT, TMEM147, SRL, PDILT, SORT1, SEC61G, SCARA3, CES3, RAET1G, BCAP29, PPP1R15A, DIPK1A, ZDHHC16, ATP13A1, LRBA, EPM2AIP1, OAS1, PTGFRN, POMP, ACHE, TFPI, CRAT, FAR2,
MFSD2A, CBLN3, LRRC8C, ULBP1, TMCO1, LRIT3, HAP1, AWAT1, LCTL, HACD1, CREB3L3, CREB3L1, CREB3L4, DUS2, GABARAPL1, CLSTN1, CYP4V2, ZMPSTE24, SELENON, NUCB2, EOGT, NCLN, ARMC10, PNPLA7, PNPLA6,
VCPIP1, TXNRD3, XXYLT1, AIMP1, UGT2B7, UGT2B4, SERAC1, SRPK1, TMEM43, CNIH1, CNIH2, PKD2L1, TMEM106C, UBXN2B, GPR37, AHCYL1, TRAPPC3L, FKBP4, FKBP5, FKBP6, FKBP7, FKBP3, FKBP8, FKBPL, MCFD2,
HPS6, YIPF7, FMO6P, OTOF, SELENOM, CAVIN1, UPK2, IL24, KCNA5, ARCN1, CTSC, GLUL, PLA2G12A, AQP11, EPHA4, LRP2, RNF128, P2RX3, ANKS4B, KCNN2, P2RY13, CRHR2, TRIM59, KRTCAP2, CREG2,
TMEM64, AQP5, AQP2, ADORA1, RESP18, CACNA2D1, EXTL1, GRIN1, HGFAC, TTYH1, CYBB, SCGB1A1, DHRS7C, KCNJ11, PORCN, REEP6, ARL6IP1, MAPK8IP3, DUOXA1, DUOXA2, ABCD4, SAR1A, GRIK5, MMEL1, HSD17B10,
RP9, PRDX4, FXYD3, CDKAL1, SLC27A1, GABARAP, FNDC3B, PLAAT3, ASS1, RNF133, MYO1D, GRIN2A, RHO, PHEX, STX5, MTA1, CUBN, FBXW7, CANT1, TDRD6, CACNB1, BRINP3, FMN2, SLC39A6, CAT,
BGLAP, KCNJ2, CPT1C, TMF1, TRIQK, NCF1C, GBF1, NCF1, TPBG, DDX41, HTR5A, SEZ6, KEAP1, SEC23IP, TGFBR3, EDA, POMK, AGL, JAGN1, CATSPER3, CACNA1S, LMF1, SNCA, PLCB4, CDS2,
ATP2B2, PTPRN2, BAK1, SRPX, PHTF1, TMEM119, CCDC47, RNF180, CST3, LMTK1, KCND3, PAPOLB, IFNGR1, ASPNAT, UBXN2A, EMID1, RRS1, SLC7A11
